Organism: Homo sapiens
Source: Human Reference Atlas ASCT+B tables
Organ: allen brain
References: https://doi.org/10.64898/2025.12.15.694537

Gene markers (2):
- ADCYAP1 (adenylate cyclase activating polypeptide 1)
- TBR1 (T-box brain transcription factor 1)

Cell type: BF SKOR1 Glut, allen brain
Located in: basal forebrain
